Disease: Loeys-Dietz syndrome
Species: Caenorhabditis elegans
Database: Alliance of Genome Resources disease annotations
Description: A syndrome that is characterized by increased risk of aortic aneurysm and dissection, elongated limbs, hypertelorism, bifid uvula and easy skin bruising due to mutations in TGFB3 that results in connective tissue defects.
Identifier: DOID:0050466
Synonyms: aortic and cerebral aneurysm with arterial tortuosity and skeletal manifestations; Loeys Dietz aortic aneurysm syndrome; Loeys Dietz syndrome, type 1A; Marfanoid disorder with craniosynostosis, type 2
Parent terms: is a autosomal dominant disease; is a Marfan syndrome; is a craniosynostosis; is a aortic aneurysm; is a Dissecting Aneurysm; is a Craniofacial Abnormalities
Child terms with annotated genes: Loeys-Dietz syndrome 6 (1); Loeys-Dietz syndrome 2 (1); Loeys-Dietz syndrome 1 (2); Loeys-Dietz syndrome 3 (1)
Evidence codes: IEA electronic annotation

Associated genes (3):
- daf-1 (Cell surface receptor daf-1): implicated via orthology, IEA based on Tgfbr1 (Mmu)
- sma-6 (Serine/threonine-protein kinase receptor sma-6): implicated via orthology, IEA based on Tgfbr1 (Mmu)
- daf-4 (Cell surface receptor daf-4;Serine/threonine-protein kinase receptor;receptor protein serine/threonine kinase): implicated via orthology, IEA based on Tgfbr2 (Mmu)

Further genes annotated to more specific terms (1):
sma-2
